Disease: spermatogenic failure 100
Species: Xenopus laevis
Database: Alliance of Genome Resources disease annotations
Description: A spermatogenic failure characterized by male infertility due to asthenoteratozoospermia resulting from multiple morphologic abnormalities of the sperm flagella that has material basis in homozygous or compound heterozygous mutation in the DNAH12 gene on chromosome 3p14.
Identifier: DOID:0070729
Synonyms: SPGF100
Parent terms: is a autosomal recessive disease; is a spermatogenic failure
Evidence codes: IEA electronic annotation

Associated genes (1):
- dnah12.L (dynein, axonemal, heavy chain 12 L homeolog): implicated via orthology, IEA based on DNAH12 (Hsa)
